Organism: Drosophila melanogaster
Source: Alliance of Genome Resources disease annotations
Evidence codes: IEA electronic annotation

Associated genes (6):
- mib1 (mind bomb 1): implicated via orthology, IEA based on MIB1 (Hsa)
- 14-3-3epsilon (14-3-3epsilon): implicated via orthology, IEA based on Ywhae (Mmu)
- ham (hamlet): implicated via orthology, IEA based on Prdm16 (Mmu)
- mt:ATPase6 (mitochondrial ATPase subunit 6): implicated via orthology, IEA based on ATP6 (Sce)
- Mi-2 (Mi-2): implicated via orthology, IEA based on Chd4 (Mmu)
- Dyb (Dystrobrevin): implicated via orthology, IEA based on DTNA (Hsa)

Further genes annotated to more specific terms (2):
- Mhc (Myosin heavy chain)
- MnM (myomesin and myosin binding protein)

Disease: left ventricular noncompaction
An intrinsic cardiomyopathy characterized by distinctive (spongy) morphological appearance of the LV myocardium.
Identifier: DOID:0060480
Synonyms: left ventricular hypertrabeculation; LVNC; ncCM; non-compaction cardiomyopathy
Parent terms: is a intrinsic cardiomyopathy; is a Isolated Noncompaction of the Ventricular Myocardium
Child terms with annotated genes: dilated cardiomyopathy 1S (1); Dilated Cardiomyopathy with Left Ventricular Noncompaction (2)
